Signature: HeadandNeck_Cloos06_37genes
Species: Homo sapiens
Database: GeneSigDB
Description: Table 3. Genes with a Differential Expression between Mutagen-Sensitive and Mutagen-Insensitive Lymphoblastoid Cell Lines NOTE: The 37 most significantly different genes are shown (P < 0.01  two-sided tested).
Tissue: Head and Neck Cancer
Study organism: Human
Platform: Custom cDNA Array
Source paper: PMID 16513838, Table31

Genes (33):
ADGRB3, BUB1, CD36, CDCA8, CDY1, CREB5, DLG5, DUSP4, EBNA1BP2, GNAT1, KCNJ14, LSM4, MYO7A, NEFL, OR5I1, PHOX2B, PLG, PNKP, PPAT, PRPSAP1, PSEN2, RASA2, RBP1, RELB, RHOB,
SETMAR, SIX4, TCF19, TFF2, TNFSF9, TRIM29, USP47, VSNL1
